Regulon: WRKY25 binding targets (part 2 of 2)
Species: Arabidopsis thaliana
Database: Plant Cistrome DAP-seq (O'Malley et al. 2016)
Family: WRKY
Product: WRKY DNA-binding protein 25
GEO sample: GSM1925696
Assay: DAP-seq on PCR-amplified, unmethylated leaf genomic DNA
Peaks: 15153
Target rule: peak summit from 1,000 bp upstream to 200 bp downstream of the gene start

Genes with a peak near their start, continued:
AT1G63740, AT4G27290, PR1, SRP3, AT3G02010, ATHAL3B, AT4G16540, AT1G44020, AT1G47395, AT4G20006, AT5G38820, GGPS4, emb1513, AT5G60720, AT2G28390, AT4G30390, AT3G03845, AT1G17860, SAE1A, AT2G43235, AT1G78460, ARI16, NBR1, AT1G06620, AT2G02498,
AT1G49790, BBX32, HB-2, MEB2, PTAC9, AT3G54520, AT4G16090, eIF6A, PUB14, AT5G66420, LCR63, AT3G47000, AT2G39960, NIMIN-2, AT3G13310, AT1G74440, AT3G46990, AT2G30220, AT4G37900, AT5G44375, AT3G44700, MGP, AT5G08650, AT1G60570, AT5G25470,
TBL45, AT3G28480, AT5G25970, AT5G11130, AT3G47110, MPK15, AT1G10652, AT3G04854, AT5G57885, AT1G53633, AT1G23350, PPI2, CYP705A22, AT4G29610, AT3G24190, AT1G68220, CER7, AT1G50790, PEN3, AGC2-1, RTFL12, APEM9, EMB2296, HD2C, AT1G17500,
AT4G31470, AT5G64190, CRK24, AT2G20940, YUC8, AT4G32870, AT4G21705, AT5G07135, AT5G20860, DOF4.7, AT3G07030, AT3G13800, AT1G19210, AT4G25070, AT3G49200, SD1-29, AT4G28162, AT2G34930, AT1G76440, SEP1, AT3G61160, AT1G60783, AT3G31051, AT1G11490, AT2G13665,
AT5G03580, AT5G25820, AT1G70250, AT4G29260, AT3G19610, AT5G56520, ROPGEF11, RALFL21, ALPHA-SNAP2, AT4G29050, AT1G10150, SRS, FKF1, ARC3, TOM22-I, AT1G63230, AT5G10530, WRNEXO, AT4G20920, MIR395c, UGT76C2, AT2G41750, AT3G16895, PSK6, GATA13,
AT1G29740, UGT73B5, ILR2, AT2G20784, AT3G07500, AT5G67630, AT2G47690, AT5G43440, AT1G01570, NIP3;1, RGP3, AT3G01190, AT2G14255, AT1G10340, AT3G61770, AT5G47860, AT3G01142, AT5G61550, AT1G73875, RFI2, AT1G74840, AT1G24240, AT5G06610, AT1G78190, AT2G15670,
VAD1, AT1G20380, AT3G25990, AT2G47380, XBAT33, SNM1, AT3G09000, AT4G23470, AGB1, OCT2, AT3G62500, MEE56, AT3G54500, SK13, AT4G30490, AT3G57750, AT3G26910, AT1G04360, AT4G11355, AT5G47700, AT2G01740, AT3G29680, CCoAOMT1, AT4G01790, COG0212,
AT3G45790, WRKY40, VIM3, AT5G27490, AT1G68920, AT5G62150, CR4, CHX2, AT4G26055, AT2G19210, EDA10, AT1G35365, AT2G32520, AT1G78860, FTSH1, AT1G67930, ATG8G, CSLB01, AT2G14288, GSO1, NAKR2, AT5G58400, AT3G28820, AT5G41920, MLP34,
AT2G42020, AT3G57785, AT5G19670, AT5G66390, ERO2, ACX2, AT1G15890, AT3G48410, TFIIS, AT4G18000, SGT1A, AT5G14210, AT1G75670, AT5G01350, PHT1;3, AT5G46070, AGD13, AT3G23320, AT2G20805, AT3G11825, UBC6, PRA1.G2, AT4G39580, AGP6, AT3G47550,
AT5G27340, AT5G26180, AT2G37800, AT1G64910, LCR12, AT2G15170, AT1G21370, AT2G43490, AN, AT5G44990, AT1G33030, AT5MAT, MYB118, SBT3.3, AT5G16375, AT3G20460, AT3G17225, CRK14, AT2G45040, AT3G46140, MAP1B, AT4G19380, AT2G04400, RS31, AT1G48145,
CXXS1, sks8, AT1G04150, AT2G35850, AT5G39020, SULTR3;5, AT2G05910, AT4G33760, D6PKL1, CLE13, AT4G00893, WRKY26, AT2G34240, AT1G48070, AT4G11860, TOP1BETA, SCL14, AT2G31490, AT1G63530, AT4G03565, AT2G26360, AT3G16960, MAML-4, OFP4, PDIL1-6,
AT5G59070, AT3G20730, AT1G23000, AT3G20930, AT3G26010, AT4G31985, AT1G77525, AT3G55735, AT3G13335, HPT1, DIN2, AT5G44910, LCV3, AT4G27840, ORP1A, AT1G61450, EXO70F1, MYB16, AT4G22640, AT3G01850, NP1, AT3G07640, nMAT1, AT1G04420, TET10,
AT4G30020, AT5G42670, AT2G45940, AT2G19180, HR3, AT5G03495, AT1G79130, ASL1, AT1G64380, AT1G34570, AT3G20270, AT5G26050, CS26, cPT1, AT2G31210, CLE14, ADF3, LHCB3, MLO6, ANL2, AT5G56075, ALPHA DOX2, AT5G10570, AT3G46370, AAE18,
AT2G41945, PWP2, AT4G01090, TOPII, AT5G38670, CXE13, HSP23.6-MITO, NAI2, AT5G51620, RABA5a, OTP80, AT5G12300, AT5G20390, AT3G50860, AT5G15870, SWEET8, AT3G48070, DL1B, AT5G40980, AT1G34320, WRKY22, AT2G36440, AT1G71910, HB18, VTC2,
AT4G15975, AT1G15650, CRK6, AT5G25790, AT3G58940, AT1G58050, AT5G24430, AT1G02490, AT4G34880, AT3G18620, GAE3, SOL1, AT4G02410, SKIP2, DRB5, AT4G25225, PEPR1, AT3G09010, CSLD6, AT2G34357, MES13, DWF4, AT3G01060, TOR, ABCG43,
AT5G10880, AT5G55055, AT2G20465, AT5G47600, AT4G38540, LHT7, CYP706A3, AT4G12170, AT4G16840, PEP7, AT4G03443, AT2G43160, AT3G19010, AT1G05950, AT5G08660, RGF2, AT3G16175, AT4G27852, PUB25, EP1, AT2G01410, AT1G15885, LARP6a, AT5G63170, GSTU3,
ZF14, AT1G63830, AT1G28250, AT2G46735, AT5G65166, AT3G19480, AT1G48080, AT1G14820, AT3G26080, OFP2, AT2G32240, AT3G01730, PLL2, AT5G24250, AT1G16260, SPT42, AT4G23970, KAI2, PTAC15, AT4G17960, AT2G25300, RSH1, AT1G19860, PUB54, MEKK3,
AT4G38405, AT1G75230, RABA1c, AT3G59080, AT5G42700, MIR398a, AGL64, TBL32, AT4G16530, AT5G27860, ABCB4, ABCB24, AT3G59695, CBL6, AT1G49290, AT5G29210, AT4G25870, AT1G78480, EIF2, AT3G06950, CFM2, AT5G42880, AT4G25390, AT4G25160, AT1G64385,
AT1G11925, AT3G27340, AT1G61470, AT1G51920, AT3G03990, AT1G72190, PNP-A, AT2G47210, AT3G30390, AT1G04555, AT2G06090, AT5G25860, AT1G28710, DSS1(V), FRU, AT1G48970, AT3G15130, AT2G28960, SMT1, AT1G12938, AT4G18205, ILL3, CERK1, AT2G29920, AT2G23945,
AT3G04220, DMT2, AT1G66855, AT2G34990, RPN12b, AT5G16470, ACO2, AT5G03590, AT3G10915, AT4G39235, TH1, AT2G25870, AT2G32220, AT1G68680, AT5G07940, AT1G49015, AT2G13450, AT3G51940, ENODL16, PROT1, WRKY19, AT5G41290, AT1G30660, AT1G27750, CINV1,
IRX14-L, AT1G75900, AT2G31730, NPR1, KU70, SHB1, AT5G12930, AT1G47820, RPL24A, AT5G03320, AT5G14470, AT5G44920, CCB4, GLR3.3, AT2G31345, EIF4B1, RLP32, AT5G62260, RR10, AT2G04046, AT3G14740, AT1G49980, AT5G42430, IDL3, MPK11,
AT1G53625, AT5G55060, AT5G27760, AT1G22570, AT4G14370, NAXT1, AT2G43630, AT3G27845, LPPepsilon1, MC2, AT3G28940, AT5G55270, AT5G05040, AT3G57960, sks11, AT2G30560, AT4G23610, AT1G30080, CYP82C3, AT1G17147, LOH1, AT3G62530, GlcNAc1pUT2, CYCA2;4, AT5G09630,
SAUR29, FRK1, MYA2, AT2G42975, AT5G52810, SCRL9, PAPP2C, SIB2, VAMP725, AT2G24205, AZG2, AT1G36060, AT1G31390, AT1G18850, VSR5, SUVH4, AT1G36980, AT5G16170, AT5G54062, AT1G19380, AT5G58750, AT5G62720, SAG20, RLP48, AT3G11505,
MGT6, AT2G18540, OGG1, DAW1, BRG3, SEC1B, AT1G24210, JAZ1, SEC, CNGC17, SULTR1;2, BSK5, AT5G25850, NAR1, AT4G10613, VTC5, PRL, AT4G34420, PFD6, AT1G61100, ARO4, AT5G52650, AT3G57460, PDE337, WRKY42,
TOPP8, AT1G59910, AT1G67460, AT1G53620, CYP704A2, AT4G27510, AT3G07600, PLA-I{beta]2, AT1G24148, AT3G44718, AT3G47610, AT4G10465, DRIP1, GLIP3, AT1G21280, FC1, CARB, AT5G62420, AT4G00580, AT1G61270, AT5G45060, MIR168b, AT2G36260, AT2G10931, AT3G46190,
AT1G31175, AT5G03600, AT1G44790, AT5G02970, NIT3, UGT88A1, AT1G15757, alpha-ADR, AT2G03020, AT3G61810, HA2, PSBW, AT3G16900, TCX2, AT3G61660, AT2G39420, AT1G17610, EDS5, AT5G22560, AT1G64830, AT2G26380, CYT1, AT5G64950, AT5G03900, BGAL17,
AT5G19230, AT4G34630, GATL2, AlaAT1, AT3G08505, RLP30, TBL15, AT4G37920, AT5G39000, AT4G18900, AT1G16100, NAC090, AT5G22580, AT2G37880, BFN1, CYP71B7, AT3G24600, AT4G03630, AT2G12290, APY1, AT4G33080, AT3G12150, SDR5, AT4G31210, AT1G14060,
AT3G62988, AT3G25840, BLH11, AT5G06660, SAG21, AT1G56620, AT1G31310, RPA70D, PDE312, EXPA25, AT5G10310, AT1G55980, AT1G15450, CYP715A1, CAX4, OCT6, RAD9, ROPGEF5, RAB8C, AT5G65500, CIPK2, AT4G16835, AT4G17998, NAC004, AT3G06170,
AT1G69450, LAP2, AT5G44350, AT1G68730, AT4G10650, AT1G28950, AT4G22870, AT3G01513, chr31, AT5G67150, AT1G51645, AT3G02420, PARG2, AT3G17710, CYP71, AT3G30456, AKN2, AT5G29231, AT2G01300, AT5G39580, AT1G45242, AT4G22990, AT1G55240, AT3G62840, UKL2,
AT4G24710, TYRDC, AT5G51300, AT5G50070, AT2G41810, SYP42, REM22, NARA5, AT1G16445, AT1G03040, FUG1, AT3G48180, AT5G18210, AT5G52800, AT3G61763, AT1G03610, AT2G22820, AT1G61370, PMI15, AT5G44565, AT4G13955, LHCB6, AT2G17170, AT1G17230, CRK41,
AT5G28660, AT3G16700, AT1G13010, AT4G27390, ZPR1, AT1G77260, AT3G16940, AT4G19520, EMB3123, AT2G33950, AT3G22250, AT3G57540, AT5G06740, AT5G58110, AT4G38100, AT2G44070, JAZ6, AT1G19240, AT1G45170, MGP1, DRD1, AT4G15270, AT4G24370, ARSK1, AT5G08520,
AT1G62320, I-2, AT5G55131, LOG2, AT2G17723, AT1G10190, CYP76C7, AT1G55045, AT3G01400, AT4G17660, AT5G37980, EXO70H4, AT1G69520, AT2G26730, AT3G03670, ATL2, AT5G50090, AT1G72120, AT3G28490, AT1G22550, AT5G46510, PDK1, PTI1-4, AT1G26650, AT5G47380,
AT1G16640, RIN4, GAMMA CA2, AT2G26620, bZIP43, ABCB2, TCH3, AT5G59490, MIPS1, AT5G44575, AT1G51055, AT2G46493, AT5G46080, AT5G09710, AT1G65140, AT4G15563, AT2G08986, AT5G63340, NAC082, HBT, CK1, AT5G39770, AT1G26640, AT4G24320, ZW18,
AT5G50740, AT1G10050, GLB1, AT4G32700, CRK28, AT1G02020, AT5G49760, SSP, AT2G18210, OASC, HMGB4, AT2G25010, MLO12, AT2G39690, PUM13, AT3G21650, LECRKA4.3, ACBP4, AT1G24600, MIR390a, RR3, AT4G00005, AT2G02060, AT1G47400, DOT4,
AT4G16410, CYP71A21, AT5G48780, MOS11, BG1, AT1G71280, AT1G33590, AT4G36080, AT5G25920, AT5G16800, AT3G18930, TBL21, KUP7, GONST1, AT3G05540, AT5G35380, PLC1, AT1G56610, AT2G28570, PGR5-LIKE A, AT2G31620, AT4G19220, AT3G17140, RNR1, PP2-A5,
GSTU22, AT2G27720, AT2G46150, CYP82C4, AT2G32030, AT1G10585, AT5G24680, AT1G02405, AT2G34224, PA200, AT2G37670, HAC4, PFA-DSP5, AT1G26470, FMN/FHY, RAP2.10, AT5G43100, AT5G25530, CASP5, AT5G07400, AT2G28270, AT5G40030, SPS1F, NAC050, AT2G37230,
AT3G14470, CAF1b, AT3G24610, AT5G11500, CYP71B9, PLDBETA1, AT4G22620, U2.2, RWA2, VDAC1, AT4G34415, AT1G55460, AT2G35658, AT4G12980, AT4G34150, STP1, AT1G03590, PPC2, UCP3, CMPG2, SLK1, AT4G35720, ARF8, BETAG4, GSA2,
ACS5, AT5G58160, AT3G10430, AT5G10400, AT1G80450, AT3G50651, AT1G09645, AT1G77650, AT3G13610, APS3, AT5G17960, AT1G51270, AT4G22305, AT5G28210, AT5G24240, PLDGAMMA3, NEK1, AT1G67410, PDE345, GLP5, AT1G27695, AT5G38160, TOC64-III, G-TMT, AT5G63900,
AT5G41680, PAP1, YSL7, AKRP, AT2G25120, ATB' GAMMA, UBQ12, AT5G06480, AT1G68240, NAC101, MSRB2, RKD3, AT5G62770, AT5G03905, AT1G03290, MIR426, AT3G26240, AT1G03270, AT4G03260, AT3G05727, AT3G57760, AT1G11950, AT1G27200, AT1G55700, MPK6,
AT5G14980, AT2G12461, AT3G03590, AT1G06002, AT3G21781, AT3G26115, AT4G28290, AT1G06700, SDR4, AT4G39960, HDG1, AT3G45638, AT1G73020, VIP5, AT5G44568, AT5G62140, AT4G37290, BPC3, AT1G67120, AT2G28450, AT3G05545, AT1G67270, BRIZ1, AT4G31280, AT3G13525,
AT1G20640, AT1G68872, AT5G56730, NRPB3, IKU2, IRE1A, AT4G04480, AT3G06240, MKK8, AT1G69790, AT5G46580, NAC6, AT2G44220, AT1G55450, AT1G21380, AT5G66790, AT1G74610, AT3G28580, LPPepsilon2, AT3G43420, AT3G59570, TIM23-3, AT4G22030, AUG1, AT5G65495,
RALFL14, scpl33, MEF3, PP5.2, AT4G27657, LCR61, AT2G35380, AT5G54050, AT1G12250, AT4G34270, AT3G11720, AT2G45320, SMP1, RK1, AT5G60530, ACA2, CYP705A6, AT3G62330, AT4G31320, AT5G03010, AT1G27690, AT5G03880, AHL20, AT5G59540, SDH1-2,
AT3G51330, AT4G33985, AT3G11250, CTF2A, RALFL27, AT5G52430, NFD1, AT3G45851, AT3G01230, AT4G16050, ABCB12, AT3G02270, AT3G45710, AT5G51180, GRP2B, CIPK15, AT4G36960, AT2G21480, AT3G52070, AGL66, AT5G01960, NUDT7, DAF1, AT3G49400, AT1G67670,
WOL, AT5G44980, AT4G33130, ENGase85A, AT3G57070, AT5G59350, bHLH115, AT5G43211, NF-YC5, TTR1, AT1G30550, AT5G14990, AT2G31018, STT3A, AT1G09935, AT3G09680, AT5G37490, AT3G16560, AT2G35390, CLV1, AT3G48200, RHS12, SP1L4, UPS1, AT2G39580,
MEE39, LBD19, CLPP6, SCE1, AT5G11220, GAUT7, PR4, AT1G26090, AT5G04750, AT4G13968, MIR169a, AT5G66490, VPS37-1, BGAL12, AT2G37820, AT5G07330, AT2G25410, SDN2, EXO70E2, RGLG2, EP3, AT5G64830, AT1G73740, AT2G26865, AT1G55928,
AT5G47970, AT3G15518, AT4G28703, GTR1, RRS1, AT3G56430, AT5G54780, AT1G27530, AT1G54450, AT5G39430, DTA4, AT2G18110, AT4G25580, EMB3137, AT2G38250, AT1G17145, CYP71B21, AT1G33700, AT5G58720, AT1G57620, CYP59, bZIP70, XBAT34, HEMA3, AT3G27420,
AT2G28010, AT3G16552, AT2G15345, FRS2, AT3G09040, AT2G28620, KCS17, AT1G63580, GSTU10, AT5G02670, AT2G05752, IPP2, EDA16, AT5G46920, AT5G14230, CP12-1, AT1G27420, AT1G29630, AT1G66480, DL1C, AT1G53330, AT4G35880, AT1G26771, AT5G62710, AT1G33710,
AT2G25910, AT4G33540, AT2G35790, HRB1, G6PD4, UMAMIT37, AT5G25440, AT3G61610, AT3G61111, PROPEP4, AT3G59510, GLR2.5, MIR158a, CHX6A, WRKY8, AT5G55350, PDIL1-5, AT4G14280, AT4G19095, AT4G26190, AT2G38680, AT4G27480, XT2, NSL1, AT2G33006,
TIF3H1, emb1967, AT1G21960, AT2G23970, AT4G28811, NUDT6, AT1G30780, AT1G11320, AT2G33350, AT5G37250, UGT84A1, AMY2, AT4G12060, PSBQ-2, AT1G18390, AT2G47870, AT3G60700, AT5G10695, AT3G24570, AT5G66590, CEF, AT1G24360, VFB2, AT1G71740, RAP2.9,
SERPIN1, pEARLI4, AT4G39230, AT1G70590, RCI2B, AT1G68940, AT2G24030, AT1G77200, AT3G44170, AT3G24450, AT2G21160, AT3G12545, AT1G20370, AT3G18170, AT1G60560, AT5G65180, AT1G66090, AT2G39920, AT4G39750, ABI1, AT4G23090, AT2G31100, AT2G33640, GLOX1, LBD14,
AT2G44400, WRKY30, AT1G64680, NRPD2B, AT5G59450, AT3G01830, ALPHA-VPE, AT1G23830, AT1G01540, WRKY55, AT2G33140, AT2G37290, AT5G05710, AT5G20030, MYB64, PLL3, AT2G05755, AT3G07380, APPB1, AMT1;1, AT5G47830, PIP5K6, AT2G15640, AT3G06895, UBP20,
AT3G28670, PAP14, AT1G45238, AT1G08670, AT5G56570, AT4G12090, AT3G30820, RLP2, AT3G61545, PUB23, AT2G40920, AT2G07240, AT1G51330, TBL30, B73, IQD18, AT5G60280, AUG5, AT1G48330, AT2G07180, AT5G10460, BXL1, AT3G41761, NDL2, AT5G19700,
AT1G09410, AT2G41835, AT5G14140, AT3G48209, AT4G18501, AT3G02900, TAF11, AT1G14688, CRK5, PPD5, AT5G60580, AT2G31990, AT4G34280, GDI, AT5G37485, AT1G67800, AT1G63080, AT1G78830, AT2G04925, PSRP3/1, AT3G12040, AT5G02815, NTRC, AT4G19750, FDM1,
AT1G66530, ATE1, SAG24, AT1G06790, AT1G30750, AT4G19925, AT1G26930, AT3G09490, AT4G12500, AT5G39370, WAKL6, AT4G02210, AT3G58200, NLP7, sks4, AT3G04250, AT2G07190, AT3G24065, ATMND1, EM1, CAF1a, AT5G11830, AT3G62200, AT1G30630, AT5G38195,
AT1G26410, AT5G08480, CYP711A1, AT4G28150, HSL1, OEP6, AT4G19865, AT5G11090, AT3G23175, AT3G48208, SQD2, UBA 2, AT4G38480, AGL33, AT1G64300, AT3G04010, NPC1, CPT, CYP86A2, AT4G05631, AT5G55600, AT5G01980, AT5G39581, AT5G24610, AAP6,
AT2G16210, AT1G04470, NAC061, AT3G12340, AT3G01870, KU80, AT1G28740, NodGS, AT4G09560, TT2, LUT1, AT5G05300, AT3G27090, TPX2, AT3G49610, STO, AT1G15540, AT4G34170, AT4G12710, CRK27, AT3G09020, MIR780, CRCK3, AT5G40348, AT3G51360,
AT3G08920, THX, CYP705A27, AT5G44660, AT4G33100, AT1G76330, MYB15, SBT3.5, AT5G19750, AT1G66852, ERF53, ALF5, AT1G15830, AT3G45525, AT4G36140, AT5G02920, AT4G34450, AT4G34770, AT3G12710, LOG4, AT1G11370, AT2G23520, AT1G53366, AT5G23520, CZF1,
AT4G24175, AT3G57480, AT2G22760, AT5G58090, AT5G43000, AT2G25305, AT1G14230, AT1G04501, AT1G06135, FAH1, AT1G22651, AT1G69050, AT3G56480, FdC1, MLO15, CRF11, AT3G01590, CYP83B1, AT4G37180, AT1G13680, AT1G30540, ABCC11, AT5G67020, AT1G27330, GH9B16,
AT4G37550, AT5G50220, AT4G15720, HAT22, AT4G39560, AT3G22520, GSTF6, AT2G24130, AT3G58020, AT3G62510, AT4G27300, AT2G28680, AT4G10220, PUM23, AT5G01250, SOBIR1, IAR4, AT5G11250, CYSB, AT3G52742, AT3G07580, FLK, MAP65-1, AT1G61480, AT4G24070,
AT1G50180, AT1G14600, NF-YC8, AT4G02300, TRX5, AT5G05965, AT5G45000, AT4G26120, AT2G27389, HVA22J, AT4G28160, AT4G28140, EDA36, AT5G20580, AT1G10682, ATN1, AT4G01740, TI1, TUA4, LCR38, CYCA2;3, OFP17, AT3G49070, SNOR37-2, MIR839,
AT3G46170, AT4G01897, AT3G16970, CDI, AT3G18640, AT2G22345, CYP72A8, AT2G30000, BSK7, TOC34, AT1G49032, ENGase85B, TOP3A, DEK1, AT1G08350, LCR44, AT1G69523, PAP7, AT2G47010, AT1G20040, AT1G45180, GLIP5, AT1G80530, BGLU42, PYK10,
AT1G74830, ADS2, AT5G04830, AT2G03130, AT3G46310, LCR36, AT4G30150, AT2G45412, DCP5, AT2G23700, AT1G15670, AT5G61560, AT5G38250, AT1G76600, EXPA23, CTEXP, AT5G13030, AT1G72880, SNAP33, AT3G09830, SDR3, AT5G49420, HEME1, AT3G59070, PP2-A3,
AT2G04910, AT3G58570, AT2G01990, AT3G60790, AT4G39820, TRFL10, AT1G10490, AT2G15780, AT4G14480, AT5G03390, WRKY33, AT5G04320, MYB61, GCP4, AT1G05700, AT3G60290, AT3G47100, KNAT1, UCC3, MYB12, POLA2, CYP81K2, AT2G34510, HMGB5, THO7,
PPC1, AT2G46170, AT5G11910, AT5G22780, AT5G15740, AT3G57630, AT1G17270, XTH32, AT2G25737, AT2G15560, OVA5, AT2G31420, AT1G69760, AT1G61150, MAPR3, RGP1, APC8, CYP705A25, AT5G59170, AT1G72740, AT1G63750, AT5G65480, AT5G13360, AT2G19130, AT3G43960,
GATA3, FLS4, AT5G53050, AT1G09575, AT4G14815, AT1G73760, AT1G05020, AT1G65850, AT1G48200, PHT3;2, WRKY7, AT2G01023, AT1G24620, AT1G72110, AT2G28940, TOC64-V, RDH2, AT3G06700, MTHFR1, AT5G64430, CSLD5, AT1G34470, NIP1;2, AT5G10340, AT4G32970,
AT5G05060, AT1G28815, GATL7, TSD2, AT3G22020, AT4G17280, SE, AT4G10360, AT5G14700, AT1G03982, TPR10, AT3G15120, AT1G72860, MED6, APL1, AT5G55860, EMB2768, AT5G13970, LDOX, ChiC, EXT6, AT5G04120, AT3G57380, AT1G08360, MGT9,
HAT3, AT3G44980, PSK3, PIP2A, AT3G47380, AT5G48657, AT5G47590, AT5G38212, ALG10, LUT2, UMAMIT43-psi, MUB1, AT3G50840, TPPC, EMB2656, TSB1, AT1G62270, CNBT1, AT3G52500, AT2G21010, AT3G62220, SPL1, AT5G02330, AT1G70100, AT2G19460,
ATATH8, AT1G02590, MEE66, ET2, AT3G20380, AT4G37280, AT1G65690, NAS2, LCR43, ABCG42, ACA.l, pPLAIIIbeta, AT1G49020, NAC071, AT3G23160, CRK13, AT1G65900, CYP71B24, AT3G48860, AT3G45690, CYP705A20, AT1G05710, RABA1b, PSY, AT1G76580,
AT1G78940, AT1G54890, SRF2, AT3G54120, AT3G59110, AT1G16635, APK1A, AT1G67540, AT5G41280, AT4G13550, AT4G12735, AT5G04760, AT1G30580, AT4G27640, AT3G23530, AT3G27400, VPS46.2, RPL10B, SAR1, AT5G03700, SETH5, AT2G45750, MS2, AT2G41178, AT5G13230,
WAK2, AT5G54215, AT5G65575, ATL63, AT4G30030, iPGAM2, AT1G01990, AT4G25920, AT1G05220, NEK5, AT4G22470, AT5G57570, AT1G47885, AT1G32950, AT5G48730, AT2G34230, AT5G47790, NAC016, GLR2.1, AT1G12010, AT3G54680, LBD5, AT5G44005, AT2G46620, AT5G60250,
AT1G04540, AT1G04500, CHR8, AT5G24040, ELC-Like, AtIPCS2, AT3G47670, NACA5, AT1G05910, AT4G17700, AT1G54500, VCL1, AT2G04680, AT1G72020, ACO1, AT3G43291, AT1G72290, CAD1, AT1G17010, MTPA1, AT2G01480, GFAT, AT2G16594, EXPA14, DL1,
UBC33, CLE17, AT5G43755, AT1G53163, AT1G16270, AT3G59290, GAUT6, AT5G06360, AT2G26240, AT5G44590, AT5G46960, LIP1, AT2G32170, AT5G09880, CYP81K1, BZIP60, MMD1, AT3G60286, AT5G42740, AT1G63130, AK-HSDH I, UGT71D1, DAR6, WRKY36, AT1G60900,
AT1G54880, AT2G47680, AT1G75970, AT3G12900, GK-1, AT2G47550, PSK5, AT4G38410, AT2G04500, AT1G53710, GRF7, AT1G23840, AT3G44950, AT5G44574, ATSYTF, AT3G20920, AT5G57000, AT3G25400, AT4G02740, INT3, AT1G63640, AT5G14710, AT3G28950, AT3G62000, AT1G06137,
AT1G49000, AT4G02200, DHAR1, SHM1, LEA3, AT4G05240, NTMC2T4, ABI5, AT3G13437, GAMMA-H2AX, AT1G56145, AT1G56500, GRP2, HB1, AT4G31875, AT2G16220, AT5G26630, GRXC2, LBD26, MTPA2, AT4G38370, AT2G16530, AT5G54720, CRK10, AT2G36255,
DRT112, AT5G60270, LCR37, AT5G19340, CYP96A15, SCRL10, AT1G68945, AT5G64540, GASA4, AT5G19210, AT4G38545, CEL3, AT1G07700, AT1G45240, ARF1, ABA2, mtHsc70-1, AT3G55790, AT5G06470, AT5G57040, PLC9, AT3G15548, KTI1, ATL6, AT3G62280,
CYP96A5, PSK1, EMB1006, ARF3, G3Pp3, AT3G21080, AT3G17780, AT1G07160, TPP, LSF1, AT5G10410, AT5G41170, AT3G01860, AT1G52315, AT5G50860, AT1G11090, AT4G09360, AT5G46260, AT5G13600, PYD2, AT5G61400, EML1, AT5G17262, ATR2, PAP8,
AT3G51350, AL3, SMG7, AT3G45660, AT1G04171, LYM3, AT1G30990, TT8, AT1G65481, AT1G27180, AT1G67820, BIR1, AT3G02590, AT1G33930, AT3G61700, AT3G17150, AT1G14180, PIRL1, AT3G05700, AT5G16940, NAC017, RPN1A, AT2G44380, PAP3, AT1G27020,
AT1G56630, VTE1, EMB3144, AT1G67920, AT3G01327, AT3G13226, AT4G39830, AT1G61460, AT2G34185, PHS1, AT1G62780, AT4G11680, IQD23, MAP65-4, AT3G45080, UBP11, AT1G62250, AT2G30020, AT4G02425, AT1G57700, AT5G12340, AT1G22810, AT4G32460, NDT1, AT2G35208,
AT4G27654, XDH1, CNGC11, AT1G31620, UVH3, KAT3, AT5G17680, AT4G22230, AT1G03400, PGLP2, AT5G57035, TPS04, AT2G44370, AT5G46930, AT4G31760, AT5G40860, AT5G47710, AT4G16960, AT4G08691, AT5G51590, AT2G30650, EDL2, EFE, AT3G09050, AT1G61400,
EXO70B1, NAK, AT2G45620, AT2G31480, AT4G28170, AT1G01115, TIM17-1, AT2G26160, AT3G02320, AT3G59320, AT1G06330, GB1, ZAC, PSD1, AT3G16300, ATPMEPCRC, S1P, AT1G01930, ERF14, AT3G58310, AT5G20220, AT5G18510, AT1G22040, AT5G52965, TET13,
NHX8, AT5G54480, AT2G04740, ROPGEF4, RTFL1, AT1G26270, AT1G66830, BPC1, AT5G39090, APO3, EMB2719, NCBP, AT3G13500, AT2G28460, Phox3, PCAP1, CMPG1, MYB10, CYP82C2, OTP87, AT1G37010, LCR6, AT1G24200, AT2G06095, AT1G12990,
AT4G24920, AT4G27120, AT4G25170, AT2G10260, AT5G44970, NHL3, TGG3, AT2G29790, TUB2, AT1G08340, ROPGEF1, AT1G33900, AT1G01260, AT5G46030, AT5G55056, AT1G52200, AT3G43990, AT5G39450, BFT, CYCD2;1, ACX3, INT4, LINC2, AT4G31860, PMEI5,
BOP2, AT3G11385, ANN5, AT4G01883, AT3G04590, ECHIA, AT1G77620, AT4G25435, AT3G46690, AT3G17152, AT1G80831, TMT3, AT3G27600, AT1G28840, SC3, AT5G40981, AT1G70944, AT1G66250, PRP40A, TTL3, AT3G28550, AT3G13880, AT4G21213, SOG1, PLDBETA2,
AT2G39415, AT1G08210, AT2G25520, AT3G09030, AT2G04034, OPCL1, AT4G13220, ATL15, AT1G67620, VMA10, AT5G07150, AOC3, AT2G39400, AT2G33940, AT1G50590, SLAH4, AAE14, NCS1, AT2G28590, AT1G16930, AT5G56452, SEN2, RLP7, AT2G26970, FIS2,
AT3G61280, AT5G01150, RAD51, AT1G68630, CIPK7, CHX16, CRCK1, GA2OX4, SPP2, Fh5, RHF1A, AGL62, AT1G10040, ALA3, AT2G32910, AT4G11390, AGL95, GOS11, HAOX1, AT2G33630, TRX-M4, PAT1, AT3G54750, AT4G25370, AT5G67350,
AT3G13420, AT3G59300, PIRL2, LOL1, BPEp, AT3G57370, AT5G60060, LOG5, SBT5.4, ARFB1A, AT3G12030, AT5G47980, TMKL1, AT3G12502, AT2G03250, AT3G02315, AT5G37380, AT5G40090, AT1G01440, AT1G72125, AT3G55710, AT3G07300, RIN2, AT3G47150, AT5G45020,
CLPP5, AT1G77170, AT1G24420, MED10A, AT1G05660, AT2G18200, AT2G26470, AT3G60370, AT2G30720, AT5G63490, AT3G29785, CB5-E, RLP21, AT1G11340, AT2G35250, AT5G41670, AT1G74870, EMB2744, AT3G46700, PUB29, AT3G06830, AT1G69250, AT3G55690, AT4G38560, AT1G69150,
AT1G48990, AT1G19485, AT1G20515, scpl23, AT1G53325, AT2G22420, AT3G29033, MIR414, TES, AT1G77290, AT5G12060, AT3G45410, AT3G62190, AT1G14070, AT4G16630, AT4G10060, AT4G39570, C/VIF1, RKF1, AT2G42970, AT5G47290, AT5G44550, AT3G57620, AT2G32415, SYP125,
AT3G61800, AT4G16650, AT5G52530, AT5G42330, AT1G74370, AT1G58225, AT1G74300, AT3G47800, AT1G80130, AT3G01820, DCI1, AT4G04925, AT2G40765, AT1G07128, AT5G10150, AT1G54520, AT1G14455, AT4G32960, FEY, AT3G15760, XIH, AT2G28755, AT3G62780, AT1G60460, AT4G33590,
SIS, AT1G53200, AT5G01130, GALS3, MPK4, AT1G20210, AT4G40080, AT3G25950, AT2G17036, PDLP4, AT1G61730, COPT6, HB4, MUR4, AT1G44674, AGL15, WRKY50, LOV1, GSR2, AT5G41140, AT1G60380, AT4G14615, AT1G71170, AGP16, CNGC3,
ZIGA4, AT4G15520, AT3G12460, LAC10, AT1G56415, ZW9, APG12B, AT1G05210, AT4G05260, AT4G04090, AT3G12410, AT3G60780, CKX5, AT2G48130, AT3G09410, AT5G22270, AGP2, MYB98, AT1G17160, AT5G41685, AT2G23820, AT4G14746, YUC9, AT5G28630, RPT2b,
AT4G32765, PDF2.5, EDL3, AT3G26670, SYP111, AT2G36325, AT1G50603, TRM3, AT5G56610, AT1G45015, RALFL18, ZAR1, AT1G19880, AT4G11410, MAPKKK5, AT4G35733, AT5G05190, AT4G11550, AT5G25260, AT1G11730, TAS3, AT4G10320, AT4G36945, AT5G04250, AT1G28260,
AT1G51870, AT1G67340, SCRL26, AT1G14020, AT1G26100, AT3G08790, AT1G35340, AT4G34180, AT1G28990, ATG18D, AT5G16110, CRF1, MIR862, AT4G14190, MEE32, LUL3, AT5G26692, AT5G12120, AT3G50190, RRP41L, AT5G45660, AT3G56060, AT1G71730, AT4G04315, BBX8,
PERK10, AT1G21320, BAM7, AT2G42770, AT1G44160, ARFA1E, ORP3C, MLP43, AT3G62110, AT5G50880, AT2G23200, GH9B17, AT4G35987, KCS15, AT3G50845, WRKY11, AT3G60897, EMB2763, RLP5, AT5G37040, HB17, AT3G18460, AT1G55360, AT5G53070, AT4G09120,
AT5G28823, AT5G44585, AT1G35545, DMP1, IDD1, AT4G33830, AT2G17760, PUB22, AT3G59800, AT4G27400, AT4G33910, AT5G05430, TPS10, PCB2, TTA2, AT3G63050, AT4G01735, AT4G33730, AT1G17640, AT1G56460, TRM34, NTMC2T6.1, AT4G14819, AT3G19790, AT1G62790,
AT5G49950, RPS15, AT5G67000, AT5G13900, AT5G58100, AT4G09440, FAS2, NAC001, PUP14, WOX13, AT3G28590, CYP709B1, AT5G51730, AT3G21340, AT1G64330, AT3G11640, CAD6, ISU1, HIT1, AT5G11140, AT4G14385, AT4G39630, EMB2769, AT2G24670, AT1G03210,
AT5G19290, AT2G21180, AT4G08151, UXS6, AT1G25460, NUDX27, ADSS, AT2G38550, SPPL4, AT3G46840, PRD3, AT1G04480, AT2G46380, PTAC12, AT4G20930, AT1G64195, AT1G15825, AT1G26773, NPR3, MYB23, PAP9, AT5G45640, AT1G75460, AT4G21903, AT3G46600,
AT3G50210, AT4G38520, AT5G08310, AT2G14900, AT3G58770, AT1G40104, AT1G70200, AT5G20050, AT1G70650, IIL1, AT2G35910, AT4G24380, CCOAMT, Kin3, AT3G22530, AT4G23515, MAPKKK13, RbcX1, CAM2, LEJ1, AT4G28350, AT2G29000, MIR157c, AT3G13030, MES14,
PGSIP4, AT5G42905, AT2G15555, AT5G12420, ARF2, AT2G26520, AT2G34350, LAP6, AT5G45780, AT1G33320, AT5G42720, HO4, AT1G45244, CYP71B34, ACR12, EMB2816, AT1G30974, AT1G22540, AT5G02615, RLP38, AT3G02200, LAC11, AT5G51800, EDA5, AT5G06125,
BAM4, AT2G27660, ATECP31, OASA2, SGB1, AT1G71530, AT1G32020, AT5G06370, AZG1, AT1G11110, MEB1, AT4G19985, AT5G42050, IQD24, AT5G47300, BSL1, AT1G28750, AT3G22060, AT2G27320, AT1G34360, CSD1, PnsL4, AT1G65541, CAX5, AT5G57750,
AT5G39645, AT1G14960, AT3G13228, AT3G57700, AT1G29357, AT1G21420, AT2G22795, AT1G56300, AT2G27610, AT3G54740, AT3G03440, AT1G36622, AT5G35735, RBOHD, CYP71B8, AT3G60520, ATSIK, RSH2, RPL23AA, AT3G18450, AT1G29010, AT3G03920, AT1G78850, TTL4, AT4G31200,
AT1G29730, ASB1, AT2G14635, AT1G10180, ABCG7, AT5G35560, AT2G40990, HSP17.6A, AT2G31810, AT1G21000, AT4G16141, AT3G01326, APM1, AT2G37780, BIO1, AT1G14010, AT3G10720, AT4G11790, TUB5, AT3G60850, AT3G59310, AT2G37600, PGAZAT, AT1G15800, RTFL13,
AT2G29065, AT2G14830, SUS1, AT2G43720, AT4G03570, AT1G15045, AT2G18140, AT4G38380, ABCI19, AT5G63250, AT2G39410, AT3G52330, AT1G35537, AT1G51860, RPS5B, AT3G27110, AT4G22630, LHY, SUR1, Y14, AT4G29950, AT3G28243, AT1G56085, AT4G12010, NAC044,
CUL2, CWINV2, ACI1, CYCP4;1, RLP46, PRA1.A3, SIGA, BIN2, CBF1, AT5G60310, AT4G08485, AT3G45330, AT1G75710, AT1G80290, AT5G36228, AT2G33780, AT1G63660, AT1G76120, AT1G14550, AT5G35732, ATL3, AT1G76780, AT5G62910, MEE38, ABCG8,
AT3G50020, AT4G09784, IPK2a, YSL3, AT1G04990, AT2G46494, PVA12, WAKL4, AT3G60110, MGH3, ARR6, AT1G66920, AT3G46340, NHL8, EDA35, SYP73, AT1G67890, IBM1, AT3G50764, PSBR, AT5G55980, PEN2, LACS3, SRO1, AT4G27740,
PHB3, RLP20, AT4G37100, TPL, AT1G50910, AT1G11572, AT1G03740, MEE14, AT4G09880, AT5G05090, AT3G19690, PFI, VRN5, TMM, CYCD4;1, ACBP5, AT5G08630, EMB175, COBL8, AT4G14230, ELF4, AT1G06840
